Organism: Homo sapiens
Source: Enrichr library Rummagene signatures
Set type: gene sets mined from supplementary tables of open-access papers
Resource: https://rummagene.com/

Labelled up (30):
ACBD3 CREM EGR1 EGR2 EVI2A FOS H1-2 HMOX1 IER2 IFI27 IFI27L1 IFI27L2 IL6ST JUNB KDM5A NR4A1 NR4A2 PAFAH1B1 RIOK3 SAT1 SOD2 SPAG9 SREK1 SRSF7 STAT1
TAF1D UBR4 USP15 UVRAG ZFP36

Set: PMC8438179-DataSheet2.xlsx-Nar Up NeuroCoV Vs IIH MonoMeta-Unnamed 1
Study: PMC8438179
